Gene list: microglial cell line
Species: Homo sapiens
Database: Harmonizome dataset TISSUES Text-mining Tissue Protein Expression Evidence Scores
Set type: tissue
Association: protein-tissue associations from automated text-mining of biomedical literature
Measurement: association by text-mining

Genes (215):
PTGS2, NOS2, TNF, IL1B, IL6, JUN, AKT1, TLR4, RS1, HMOX1, GPR18, P2RX7, MAPK8, AIF1, STAT1, DECR1, NFKBIA, CASP3, NINJ1, CCL2, IRF1, STAP1, CIRBP, ORC1, STAT3,
RASAL2, P2RX4, MAPK3, PLD4, GPR55, MMP9, MYD88, RELA, SORT1, CYSLTR1, CYSLTR2, CREB1, TLR2, TAC4, MMP3, NFE2L2, IL12B, ITGAM, RAB2B, GNG12, JAK2, TBCB, MARCKSL1, MAPK14, JAK1,
SOD2, ANXA5, RAB20, CX3CR1, FPR2, NTNG1, SLC39A10, PSMD13, RAB32, TYK2, ABHD6, PTGES, NRIP1, CD40, MAPKAPK2, S100B, ARG1, TRIB3, PRNP, PROK2, SLC8A2, CLEC7A, KCNJ8, FGF12, HAVCR2,
MAP2K5, CX3CL1, CCL3, IDE, CAT, DUSP2, HIF1A, EIF2AK3, NFATC2, ALOX5, CD101, APP, FBP2, RNF11, NTNG2, RAPGEF3, CARD17P, SRC, BACE1, PURA, CCRL2, CNR1, BAX, TLR9, RSAD2,
ATP5F1E, IL12RB1, RAB3C, CEBPD, EFNA4, CD68, DNM1L, CCL5, RPS6KA5, MMP23B, DUSP8, MMGT1, SPG7, TGM2, IL1A, RGS10, PPARG, TGFB1, CYBB, SPI1, RGS6, GDNF, TAT, ATF4, GNB5,
CAVIN2, SLC7A6, TSPO, BDNF, SIRT2, CDKN2B, ADGRB1, RBM3, TAB1, NISCH, STK11, PLD2, GLRA1, MAP3K13, LILRP1, STC2, EML1, SCD5, ENPP2, EDA, RAB43, SLC12A7, MAP2K4, MCM4, TNFAIP2,
GFAP, OGA, ORAI1, IFIT2, CSF1R, TNFRSF9, RIPK1, CFHR1, CSF2, RGS7, CD200, NAB2, DPYSL3, EFNA3, DDIT3, FASLG, LILRA6, CXCL10, SLC38A1, SLC12A6, NGF, C1QB, TNFRSF1B, KCNJ2, SOCS2,
AGER, CLIC1, CIITA, CASP9, IL10, CEBPB, FPR1, MARCKS, CTSB, HAS2, OGT, AXL, IL4, SLC39A4, KEAP1, KDM6B, MAP3K7, TGM1, GRM5, MRC1, HDAC5, HDAC2, HDAC1, HDAC9, ALB,
NPY, NFKB2, TRAF6, PIAS3, STAT6, PLXNA1, DLL1, VPREB1, MAP3K12, PARP1, NLRP3, GPNMB, SCARB1, SLC8A1, C5
